# KitReceptor

Organism: Rattus norvegicus
Source: NetPath, Enrichment Map gene sets
Note: members projected from human orthologs

Genes (62):
Akt1 Atf2 Cblb Cdk2 Cltc Crk Crkl Csf2rb Eif4ebp1 Epor Ezr Fes Fgr Fyn Grap Grb7 Gsk3b Gys1 Hck Hras Il7r Inpp5d Jak2 Jak3 Jun
Kit Kitlg Mad2l1 Mapk1 Mapk12 Mapk14 Mapk8 Matk Mitf Msn Mtor Pik3r1 Prkca Prkcb Ptpn11 Raf1 Rasa1 Rdx Rela Rps6 Rps6ka1 Sh3kbp1 Socs1 Socs4 Socs5
Socs6 Sos1 Spred1 Spred2 Src Stat1 Stat5a Stat5b Tec Tnfrsf10b Wipf1 Yes1
